Organism: Mus musculus
Source: TFLink, small- and large-scale evidence

Targets (1546):
1810024B03Rik, 2310057M21Rik, 2610008E11Rik, 2610318N02Rik, 2700049A03Rik, 4930503L19Rik, 4930507D05Rik, 4930519P11Rik, 4933424G06Rik, 4933427D14Rik, 4933430I17Rik, A730071L15Rik, AA474408, Aagab, Aar2, Aars2, Aarsd1, Abca4, Abcd3, Abcg2, Abhd10, Abi1, Abl2, Abraxas1, Acaca,
Acadsb, Aco2, Acp2, Acp6, Actr1b, Adam17, Adprm, Adprs, Aen, Afg1l, Aftph, Agfg1, Ago3, Agpat1, Agpat5, Agps, Ahcyl2, Aip, Airim, Ak6, Akap1, Akap13, Akt1s1, Aktip, Alad,
Alg11, Alg9, Alkbh1, Alkbh5, Amz2, Anapc13, Anapc5, Angel2, Ank1, Ankfy1, Ankmy2, Ankrd40, Ankrd50, Ap1g1, Ap1m1, Ap2b1, Ap2m1, Ap4m1, Apaf1, Apc, Appbp2, Arcn1, Arf1, Arf6, Arfgap2,
Arfgef1, Arfgef2, Arglu1, Arhgap11a, Arhgap17, Arhgdia, Arhgef18, Arid1a, Arid4a, Armc6, Armh3, Arrb2, Arrdc3, Asf1b, Asl, Asns, Aspa, Asxl1, Atad2, Atf1, Atf2, Atf5, Atf6, Atf7, Atf7ip,
Atg13, Atg14, Atg16l1, Atp5f1a, Atp5f1c, Atp5if1, Atp5mf, Atp5mk, Atp5pf, Atp6v0a1, Atp6v1a, Atp6v1d, Atp6v1h, Atp7b, Atp9a, Atpaf1, Atpaf2, Atpsckmt, Atr, Atraid, Atrip, Atrnl1, Atxn3, AU040320, AU041133,
Aurka, Azin1, B3galnt2, B3galt4, B4galt7, Babam2, Bad, Bag4, Banf1, Bbs10, Bbs5, Birc5, Blcap, Bloc1s2, Bmpr2, Bola3, Bptf, Brca1, Brca2, Brd2, Brk1, Brpf1, Brpf3, Bscl2, Btaf1,
Btbd7, Bzw2, C1qbp, C2cd5, Ca7, Camkmt, Cand1, Canx, Caprin1, Capza1, Casp3, Cbl, Cbx1, Cbx2, Cc2d1b, Ccar1, Ccdc126, Ccdc157, Ccdc167, Ccdc18, Ccdc181, Ccdc25, Ccdc61, Ccdc77, Ccdc90b,
Ccdc92, Ccnb1, Ccnc, Ccnf, Ccng2, Ccnl1, Cct3, Cct5, Cd1d1, Cd2bp2, Cdc20, Cdc23, Cdc27, Cdc37, Cdc40, Cdc73, Cdca8, Cdipt, Cdiptos, Cdk11b, Cdk6, Cdkal1, Cdkl2, Cdkn2c, Cdnf,
Cdr2, Cdt1, Cdv3, Cebpz, Celf1, Cenpv, Cep112, Cep164, Cep170, Cep250, Cep63, Cep72, Cep78, Cep85, Cep95, Cers5, Cert1, Cetn3, Cfap298, Cfap52, Cfap69, Chac2, Chd2, Chd6, Chek1,
Chmp6, Chmp7, Chrac1, Chuk, Ciapin1, Cipc, Cirbp, Cisd2, Ckap2, Clcn6, Cln3, Clpb, Clptm1, Clptm1l, Cltc, Cluh, Cnot4, Cnot7, Cnpy3, Cnpy4, Cntnap2, Coa7, Cobl, Col26a1, Commd6,
Cop1, Copg2, Cops6, Cops7a, Cops7b, Copz1, Coq9, Cox10, Cox16, Cox18, Cox20, Cpne1, Cpsf1, Cr1l, Crcp, Cript, Crk, Crkl, Crlf3, Cryz, Cse1l, Csnk1d, Cspp1, Csrp2, Cstf1,
Cstf3, Ctbp1, Ctdnep1, Ctnnb1, Cul1, Cul2, Cul4a, Cux1, Cwc22, Cyb561a3, Cyb5d1, Cyb5d2, Cyb5r1, Cyp4f17, Dapk3, Daxx, Dbil5, Dbr1, Dbt, Dcaf12, Dcaf15, Dcaf17, Dcaf8, Dcp1b, Dctn4,
Ddb1, Ddias, Ddx17, Ddx21, Ddx23, Ddx39b, Ddx47, Ddx6, Dek, Dennd1a, Dennd4a, Derl2, Dgcr2, Dhcr24, Dhcr7, Dhps, Dhx29, Dhx30, Dhx35, Dhx36, Dido1, Dlg1, Dna2, Dnaaf19, Dnaja3,
Dnajb12, Dnajb6, Dnajc11, Dnajc13, Dnajc14, Dnajc2, Dnajc25, Dnlz, Dnmt1, Dnph1, Dnttip2, Dock8, Dohh, Dolk, Dot1l, Dpagt1, Dph1, Dph5, Dpy30, Drap1, Drg2, Dtl, Dtwd1, Dusp3, Dux,
Duxf4, Dync1li1, Dynlt1, Dyrk1a, Dyrk1b, E2f3, E2f6, Eapp, Ears2, Ech1, Eci1, Edrf1, Eed, Eef1a1, Eef1akmt2, Eef1akmt3, Eef1b2, Eef1g, Eef2, Eftud2, Ehmt1, Eif1a, Eif1ad, Eif2a, Eif2ak1,
Eif2ak3, Eif2b4, Eif2d, Eif4a1, Eif4a3, Eif4e, Eif4g1, Eif4g2, Eif4h, Eif5, Eif5a, Eif5b, Ell, Elob, Elp2, Elp5, Emc1, Emc4, Eme1, Emg1, Emsy, Endov, Ensa, Eny2, Epo,
Erich1, Erlin2, Ermp1, Ero1a, Esco1, Esyt1, Esyt2, Etf1, Etfb, Exo1, Exog, Ezh2, Fam13b, Fam168a, Fam219b, Fam227b, Fam229b, Fancf, Farsa, Fastk, Fau, Fbxl18, Fbxl19, Fbxl3, Fbxl9,
Fbxo22, Fbxo28, Fbxo33, Fbxo34, Fbxo36, Fbxw11, Fbxw17, Fhip2a, Fignl1, Fiz1, Flywch1, Foxred1, Frmd5, Frmd6, Ftsj3, Gabpb1, Gabpb2, Galk2, Ganc, Gars1, Gart, Gas2, Gatad2b, Gatb, Gatc,
Gbp4, Gcsh, Gdf9, Gdpd4, Gemin4, Gfpt1, Gga3, Ggct, Gid4, Gid8, Gigyf2, Gk5, Glg1, Glod4, Glp1r, Glt1d1, Gm10699, Gm10715, Gm10717, Gm10718, Gm10719, Gm10720, Gm10722, Gm10762, Gm10941,
Gm11168, Gm12258, Gm17535, Gm20422, Gm20503, Gm20518, Gm21738, Gm26938, Gm28036, Gm28047, Gm29609, Gm3625, Gm5113, Gm7008, Gmds, Gmeb2, Gmnn, Gmpr2, Gnaq, Gnb2, Gnl3l, Gnpat, Golga7, Gpalpp1, Gpatch3,
Gpbp1, Gpcpd1, Gpn1, Gpr107, Gpr137, Gpr176, Gpr19, Gramd1b, Grk2, Grk4, Gstcd, Gtf2a1, Gtf2h5, Gtf3c2, Gtf3c5, Gtf3c6, Gtpbp6, Gucy1a2, H2-T25, H2ax, H2az1, H3c2, Hadha, Hadhb, Harbi1,
Haspin, Haus3, Haus4, Hbp1, Hcfc2, Hdac4, Hddc2, Hdgf, Hdhd5, Heatr6, Hectd1, Hectd2, Hells, Hemk1, Hemk2, Herc3, Hexim2, Hic2, Hint2, Hjurp, Hmbox1, Hmga1, Hmgb1, Hmgb2, Hmgn1,
Hmgn2, Hmmr, Hnrnpa0, Hnrnpa2b1, Hnrnpa3, Hnrnpab, Hnrnpdl, Hnrnpf, Hnrnph1, Hnrnpu, Homer3, Hpf1, Hrob, Hs2st1, Hsp90b1, Hspa14, Hspa8, Hspa9, Hspbap1, Hsph1, Idh3b, Idi1, Ifit2, Ifnar2, Ifrd1,
Ift27, Ift38, Ift46, Ighv1-67, Ik, Ikbip, Ikzf5, Il4i1, Ilf2, Ing1, Ing3, Ing4, Ino80b, Insig1, Ints1, Ints12, Ints13, Ints7, Ints8, Ints9, Intu, Ip6k2, Iqch, Iqgap1, Iscu,
Isy1, Itgav, Itgb1bp1, Itm2b, Itsn2, Jam3, Jmjd6, Kansl1, Kansl2, Kat6a, Kat8, Kbtbd12, Kcnn2, Kcnt1, Kctd15, Kctd21, Kdm1a, Kdm3a, Kdm5a, Khdc4, Khdrbs1, Kif20a, Kif20b, Kin, Klf11,
Klhdc10, Klhl11, Kmt2a, Kmt2d, Kmt2e, Kmt5a, Kpnb1, Kptn, Krabd3, Krcc1, Kri1, Krr1, Krt86, Kti12, L3mbtl2, Lamtor1, Laptm4a, Lars2, Ldha, Leprot, Letmd1, Lias, Lipe, Lmbr1, Lmnb1,
Lonp1, Lonp2, Lpcat4, Lrch1, Lrch3, Lrif1, Lrrc28, Lrrc59, Lsg1, Lsm1, Lsm14a, Lsm3, Lsm8, Lyar, Lyrm2, Lyrm4, Lyrm7, Lysmd4, Mad2l1, Mael, Magoh, Maip1, Maml1, Man2c1, Map1b,
Map1lc3a, Map2k2, Map3k4, Mapk1, Mapk6, Mapk8ip3, Mapre1, Mark3, Matr3, Mau2, Mbtd1, Mcee, Mcm7, Mdc1, Mdp1, Med1, Med13, Med17, Med24, Med28, Med4, Mesd, Metap1, Mettl1, Mettl2,
Mettl23, Mettl4, Mettl8, Mex3a, Mfn2, Mfsd11, Mgat2, Mgat4a, Mgme1, Mgst3, Micos10, Mis12, Mks1, Mllt10, Mmadhc, Mnat1, Mnt, Morc3, Mospd3, Mpdu1, Mphosph10, Mphosph8, Mphosph9, Mplkip, Mpnd,
Mpst, Mpz, Mrgbp, Mrm2, Mrm3, Mrnip, Mroh8, Mrpl11, Mrpl12, Mrpl18, Mrpl22, Mrpl27, Mrpl32, Mrpl39, Mrpl42, Mrpl43, Mrpl45, Mrpl49, Mrpl51, Mrpl54, Mrpl55, Mrpl58, Mrpl9, Mrps11, Mrps12,
Mrps18a, Mrps18b, Mrps2, Mrps24, Mrps31, Mrps7, Mrtfa, Mrto4, Msantd2, Msh2, Msl2, Mtch1, Mtch2, Mtf1, Mtf2, Mtfr1l, Mtg2, Mthfr, Mtln, Mtmr7, Mtnd1, Mtnd2, Mtnd5, Mtr, Mtrex,
Mtss1, Mul1, Mutyh, Mvb12a, Mxd3, Myh10, Myl4, Naa12, Naa15, Naa20, Naa25, Naa38, Nae1, Narf, Natd1, Nbr1, Ncapd2, Ncbp3, Ncdn, Ndc1, Ndor1, Ndufa10, Ndufa11, Ndufaf7, Ndufaf8,
Ndufb5, Ndufb8, Ndufc1, Ndufc2, Ndufs1, Ndufs2, Ndufs4, Ndufv1, Necab3, Nedd8, Nelfb, Nemf, Nfu1, Nfx1, Nfya, Ngrn, Nif3l1, Nifk, Nipsnap3b, Nit1, Nkapd1, Nkiras1, Nme1, Nmt2, Nob1,
Nol9, Nop2, Nop56, Nop58, Nphp3, Npm1, Nptn, Nr1h3, Nr2c2, Nsl1, Nsun2, Nsun4, Nt5m, Nubp1, Nubpl, Nudcd2, Nudt1, Nufip1, Nufip2, Nup188, Nup50, Nup58, Nup85, Nup88, Nusap1,
Nutf2, Oasl1, Odad3, Odf2, Odf2l, Ogfod2, Ogg1, Orc5, Osbpl9, Ost4, Otud4, Oxa1l, Oxsr1, P3h1, Pabpc1, Pabpn1, Pafah1b1, Pafah2, Paip2b, Pak1ip1, Pan2, Pank2, Paox, Paqr5, Park7,
Parp11, Pask, Patz1, Pbk, Pccb, Pcdha1, Pcid2, Pdcd11, Pde3b, Pdia5, Pds5a, Pdss1, Pemt, Pex12, Pex3, Pfas, Pfdn2, Pgap2, Pgbd1, Pggt1b, Pgs1, Phactr1, Phb2, Phc3, Phf12,
Phf5a, Phip, Phkb, Phlda3, Pi4kb, Pias4, Picalm, Pigt, Pih1d2, Pik3c3, Pik3r2, Pik3r3, Pip4k2b, Pla2g1b, Plbd2, Plcg1, Plekhb1, Plekhm3, Plod3, Pnrc2, Pofut2, Poglut1, Pold1, Poldip2, Poldip3,
Pole, Pole3, Pole4, Poli, Polk, Poln, Polr1f, Polr2a, Polr2d, Polr2f, Polr2k, Polr3d, Polr3h, Polrmt, Pou2f1, Pou2f2, Ppa1, Ppa2, Ppan, Pphln1, Ppie, Ppil3, Ppm1d, Ppp1r10, Ppp1r12b,
Ppp1r14a, Ppp1r7, Ppp1r8, Ppp2r1a, Ppp2r1b, Ppp4r3b, Prc1, Prcp, Prdm9, Prepl, Primpol, Prkcb, Prkcsh, Prkrip1, Prmt3, Prmt5, Prodh, Prpf18, Prpf38b, Prpf8, Prr11, Prrc2a, Prrc2c, Psma2, Psma8,
Psmb1, Psmb6, Psmb7, Psmc2, Psmc5, Psmd11, Psmd12, Psmd3, Psmd5, Psme4, Psmg3, Psph, Psrc1, Pstk, Ptbp1, Ptk2, Ptma, Ptp4a1, Ptpn20, Pts, Pum1, Pum2, Pura, Pus3, Pwp1,
Pxmp2, Pym1, Rab1a, Rab22a, Rab29, Rab6a, Rabgap1, Rabggtb, Rabif, Rack1, Rad17, Rad23a, Rad52, Rad54b, Rad9b, Raf1, Ran, Ranbp1, Ranbp17, Ranbp6, Rars1, Rasa1, Raver1, Rbbp4, Rbks,
Rbl1, Rbm12, Rbm15, Rbm45, Rbm4b, Rbm5, Rbm7, Rbm8a, Rbmxl1, Rcbtb1, Rchy1, Rcl1, Recql5, Reps1, Rev3l, Rexo4, Rfc4, Rft1, Rfx7, Rhbdd3, Rhebl1, Rhot1, Rif1, Riok3, Rmc1,
Rnaseh2b, Rnf14, Rnf169, Rnf17, Rnf185, Rnf220, Rnf38, Rnf44, Rnf5, Rnpepl1, Rnps1, Rpain, Rpap1, Rpf1, Rpf2, Rpl10a, Rpl11, Rpl13, Rpl13a, Rpl14, Rpl15, Rpl19, Rpl21, Rpl22, Rpl22l1,
Rpl23a, Rpl26, Rpl27, Rpl27a, Rpl28, Rpl29, Rpl3, Rpl30, Rpl31, Rpl32, Rpl34, Rpl36, Rpl36a, Rpl41, Rpl5, Rpl7l1, Rpl8, Rpl9, Rpn2, Rpp25, Rpp30, Rprd1b, Rprd2, Rps15a, Rps18,
Rps26, Rps3, Rps5, Rps6, Rps6ka5, Rps6kb1, Rps6kb2, Rps9, Rpsa, Rptor, Rpusd2, Rras2, Rrm2, Rrn3, Rrp15, Rrp1b, Rsbn1, Rsl24d1, Rsrp1, Runx1t1, Rxylt1, Safb, Safb2, Sap30bp, Sar1b,
Sars2, Sart3, Scamp2, Scfd1, Scfd2, Sco1, Scyl3, Sdad1, Sdccag8, Sde2, Sdhc, Sec16a, Sec24a, Sec24c, Sec31a, Sec61a2, Sec62, Senp6, Serac1, Serbp1, Setd3, Sf3a2, Sf3b4, Sfi1, Sfpq,
Sfxn5, Sgf29, Sgo1, Sh3bp5l, Sh3gl1, Skap2, Skic2, Slain2, Slbp, Slc12a6, Slc25a26, Slc25a51, Slc27a3, Slc2a1, Slc2a3, Slc30a5, Slc35e2, Slc36a1, Slc39a6, Slc43a1, Slc4a1ap, Slc5a6, Slc61a1, Slc68a2, Slc6a16,
Slc72a1, Slirp, Sltm, Slu7, Smarcc1, Smc3, Smcr8, Smg5, Smg6, Smg8, Smim8, Smndc1, Smurf2, Smyd5, Snapc5, Snhg16, Snrnp200, Snrnp40, Snrnp70, Snrpb, Snrpe, Snx17, Snx5, Son, Sp1,
Sp4, Spag5, Spag7, Spata31e2, Spc25, Spcs1, Spcs2, Spg7, Spin1, Spock1, Spry1, Sqle, Srcap, Srd5a1, Srfbp1, Srm, Srp19, Srp68, Srpk2, Srpra, Srr, Srsf1, Srsf11, Srsf2, Srsf3,
Srsf6, Ss18, Ssbp1, Ssmem1, Ssr3, St7l, Stag1, Stard3nl, Stard6, Stard7, Stat3, Stk11, Ston2, Stt3b, Stx12, Stx8, Sucla2, Sugct, Sugp1, Sugp2, Sumo1, Sumo2, Supt16, Supt7l, Supv3l1,
Suv39h2, Suz12, Swsap1, Syn3, Syvn1, Szrd1, Tab1, Tacc3, Tada2a, Taf12, Taf1d, Taf3, Taf4, Taf5, Taf5l, Taf6, Taf6l, Taf7, Taf8, Taf9, Tamm41, Tanc1, Tarbp2, Tardbp, Tars1,
Tars2, Tas1r1, Tatdn3, Tbc1d17, Tbc1d2, Tbc1d22a, Tbc1d7, Tbca, Tbrg1, Tbrg4, Tcaf2, Tcerg1, Tcp1, Tef, Tent4b, Tepsin, Terf2, Tert, Tet2, Tex14, Tex19.1, Tfam, Tfb1m, Tgfbr1, Tgs1,
Thap3, Thg1l, Thoc2l, Thoc3, Thumpd2, Tial1, Timm21, Timm50, Timm9, Tinf2, Tkt, Tlk2, Tm2d1, Tm9sf2, Tm9sf3, Tmco1, Tmed4, Tmed7, Tmem129, Tmem138, Tmem168, Tmem179b, Tmem198b, Tmem203, Tmem208,
Tmem214, Tmem45a, Tmem68, Tmem79, Tmf1, Tnfaip3, Tnfrsf22, Tnpo1, Tnpo3, Tnrc6c, Tob1, Toe1, Tomm40l, Tomm7, Top3a, Topors, Tor1aip2, Tpgs1, Tpx2, Tra2a, Trap1, Trappc2b, Trappc8, Triap1, Trim39,
Trip12, Trit1, Trmo, Trmt10c, Trmt2a, Trmt44, Trmt61a, Trpm8, Tsacc, Tsc2, Tsen15, Tsg101, Tsnaxip1, Tsr1, Tst, Tstd3, Ttc14, Ttc27, Ttc39d, Ttc9c, Tti1, Ttk, Tubd1, Tube1, Tut4,
Tvp23a, Twnk, Txn2, Txndc15, Txndc17, Txndc9, Tyms, Tyw5, Tzmp1, U2surp, Ubap2l, Ube2c, Ube2g1, Ube2i, Ube2j2, Ube2q1, Ube2s, Ubfd1, Ubl7, Ubn2, Ubr3, Ubr4, Ubxn2a, Ubxn6, Ubxn7,
Uckl1, Uhmk1, Ulk4, Unc13b, Upf3a, Uqcr10, Uqcrc1, Uqcrq, Urb2, Use1, Uso1, Usp1, Usp21, Usp30, Usp32, Usp35, Usp36, Usp38, Usp45, Uspl1, Utp11, Utp18, Utp3, Vamp2, Vamp3,
Vezf1, Vma12, Vmac, Vps13a, Vps29, Vps37a, Vps52, Wac, Wars1, Wars2, Wasf2, Washc4, Wasl, Wdr25, Wdr4, Wdr43, Wdr59, Wdr5b, Wdr74, Wdr82, Wee1, Wnk1, Wsb1, Xkr6, Xpc,
Xpo1, Xpo6, Xpot, Xrcc5, Xrn1, Xrra1, Xylt2, Yap1, Yeats2, Yeats4, Yes1, Yif1a, Yju2, Ypel1, Ywhae, Yy1, Zap70, Zbtb11, Zbtb17, Zbtb2, Zbtb21, Zbtb37, Zbtb45, Zbtb49, Zbtb8os,
Zc3h10, Zc3hav1l, Zcchc10, Zcchc17, Zcchc4, Zcchc8, Zcrb1, Zdhhc17, Zdhhc2, Zdhhc4, Zfas1, Zfp1, Zfp11, Zfp120, Zfp143, Zfp148, Zfp202, Zfp236, Zfp266, Zfp292, Zfp329, Zfp369, Zfp37, Zfp383, Zfp414,
Zfp422, Zfp426, Zfp518a, Zfp518b, Zfp524, Zfp526, Zfp568, Zfp617, Zfp62, Zfp622, Zfp639, Zfp644, Zfp646, Zfp664, Zfp668, Zfp672, Zfp68, Zfp689, Zfp696, Zfp706, Zfp740, Zfp748, Zfp763, Zfp764l1, Zfp810,
Zfp866, Zfp867, Zfp882, Zfp936, Zfp988, Zfp989, Zfp990, Zfp998, Zfyve16, Zkscan8, Zmat5, Zmiz2, Zmym4, Zmym5, Zmynd8, Znfx1, Znhit1, Znrf3, Zscan25, Zwint, Zzef1

Transcription factor: Ruvbl2 (RuvB-like AAA ATPase 2)
